# PRDM16 (PR/SET domain 16)

Organism: Homo sapiens
Source: ChEA3 tissue library, all tissues
Content: genes co-expressed with the factor in samples of this tissue

Co-expressed genes (300):
FOXG1, RPL17P25, BOC, LCTL, LHX2, GLI3, RPS15AP38, CTD-2218G20.1, TSSK1A, NES, RPS15AP11, TTYH1, FEZF2, RIC8B, NOS2P3, RPL27AP8, AC007365.4, PGM5P2, RPL17P37, RPS3AP42, STOX1, RPL7AP73, RPL13AP, RP11-715I4.1, CTB-50L17.2,
SOX1, RP11-156G14.6, RPL12P17, CRB2, RP11-325P15.1, DALRD3, BTBD17, TRH, ANKRD20A1, RS1, RPS2P2, GALNT16, RPS27P14, MTND2P12, RP11-383G10.3, RP11-275I14.2, AC007881.4, RPL17P1, RP11-793K1.1, RP13-15M17.1, RP4-535B20.2, TMPRSS5, CTD-2086L14.1, AC098828.3, POU3F3,
IL17RD, MGAT4EP, CTA-276O3.4, EFS, RPL13, ENDOV, SOX3, RP11-107F6.4, RP11-77O7.1, AC069154.4, RP11-26H16.1, AC017080.1, RPL36AP39, KIN, CDH4, RPL7AP71, INGX, RP11-507E23.1, AC005534.6, RP11-321C24.4, AC004938.5, RP5-890O15.3, RP11-611O2.2, SHROOM4, SRGAP3,
LENG9, DYNLT2B, ZIC4, HMGB1P21, RPS15AP24, PNISR, FZD3, RP11-325O24.5, EMILIN3, RPL17P41, RPL7P9, FAHD2B, ZIC1, AC073657.1, CACHD1, MAB21L3, RP11-296O14.1, RP11-328L11.1, RP11-457M11.6, CTC-479C5.11, SLC30A2, RP11-51O6.1, PTN, RPS15AP40, RP11-627K11.1,
RP3-507I15.1, CTB-159G17.3, RP11-157D18.2, RP13-585F24.1, RP11-58A11.2, DLK1, PI4KAP2, MAGI1, RP11-61F5.1, RP11-122G18.7, AC008565.1, RP11-832N8.1, RP11-216N21.2, GNRHR2, NEDD8, AL691477.1, ZSCAN20, RPL3P4, RP11-624L12.1, SNRPCP16, RPS15AP12, RPL6P30, RPL13AP3, AC008834.2, RPS7P4,
MEX3A, CTB-47B11.1, CTB-2L9.1, RPS27P15, RSPO1, RP11-67P15.1, SALL3, GDPD1, RPL6P25, WDR93, IGLON5, KCNIP1, RPS2P35, RP11-53I6.1, RPS10P3, ZNF90, RP1-52D1.1, LRRC37A5P, HES5, CHRNA10, RPL3P13, HNRNPA1P40, CDON, FAAP20, ZMAT1,
LIPG, FYB2, SDK2, IGF2BP2, LRRC34, FAM90A25P, RPS16P9, RPL13P, KLHDC8B, SEMA5B, DYNC2I1, TSPAN18, DPYSL4, CCDC8, RP11-302F12.1, FAM182B, RP11-796G6.1, AC092933.3, CTD-2161E19.1, RPS27P25, RPL36AP10, PLEKHD1, NFKBIL1, AC005776.1, RP11-195C7.2,
AC016727.3, FBXL7, RPL38P3, AC104843.3, MOXD1, HES4, RP11-83M16.1, RPS15AP18, NMT2, CTD-2195M15.1, GUSBP2, RP11-25I15.1, NPIPA3, SMARCAL1, CTD-2073O6.1, FAM181B, RACK1, PSPH, DDAH2, CREB5, RPS18P9, ZSCAN18, RP11-416L21.1, REEP2, CTC-340A15.1,
CTC-425K20.1, RP11-415I12.1, RP11-462L8.2, AC007279.2, RP11-445N18.3, COPS9, ZNF850, ZFHX4, RILPL1, AC006461.2, RPS24P8, RP11-729L2.2, RPL34P26, CDH20, SOX2, RP11-220D10.1, NR2E1, RP11-7D5.2, ARL13B, CDO1, RPS3AP47, RP11-94D20.1, RP1-15D7.1, FAM227A, FZD8,
CTB-63M22.1, RPS24P13, RRN3P3, RPS24, SIX3, RPS27P23, ZNF684, RPL17, RP11-179H18.5, H3P6, LRRC27, LEMD1, EEF1GP4, RP5-882O7.1, RP11-563H6.1, RP11-20O24.4, PDCD7, HSD11B1L, AC009967.3, CENPV, RPL13P2, RPS23P1, CLEC4M, RP11-50D9.1, RPS10P5,
HMGB1P8, RP11-697H10.1, RPL27AP5, MRPL49P1, DET1, CTXN1, RP11-734J24.1, SPRY1, RPL36AP26, RP11-306I1.1, RP11-727A23.1, RPL13AP7, OTX2, RPS15AP9, RP11-448G4.2, RPL34P1, ZNF264, RPL21P120, RPS24P16, RPS24P6, OBSL1, TBC1D3I, RP11-227H15.7, TRIM24, DENND6B,
RNFT2, CATSPERQ, DMRTA1, RP11-159F24.2, RP13-258O15.1, B4GAT1, DOC2B, ZNF521, CTC-484M2.1, RIPPLY3, MAGED4, RPS29, RPS19, CTD-3141N22.1, RP11-77G22.2, RP11-397E7.1, HSPE1P2, RPL7P27, CHD8, RPS24P17, AC000089.3, WDR54, PCCA, LETM2, TSPAN3
